# Switched memory B cell(Sw MB), Brain

Organism: Homo sapiens
Source: CellMarker 2.0
Tissue: Brain
Condition: normal

Marker genes (3):
- Igκ/Igλ: experiment (PMID 31368890)
- PTPRC (protein tyrosine phosphatase receptor type C): reported as CD45; experiment (PMID 31368890)
- CD38 (CD38 molecule): experiment (PMID 31368890)

Cell Ontology: CL:0000972
Papers: Multiplexed imaging of immune cells in staged multiple sclerosis lesions by mass cytometry. eLife 2019 (PMID 31368890)
